Transcription factor: STP2 (Stp2p)
Organism: Saccharomyces cerevisiae
Source: TFLink, small- and large-scale evidence

Targets (443):
AAC3, AAD10, AAD16, ACF2, ACM1, ADD37, ADD66, ADE1, ADE3, ADH6, ADR1, AGA1, AGA2, AGP1, AGP2, AIM17, AIM7, ALG1, AMD2, AMS1, APS3, AQR1, ARA1, ARC35, ARK1,
ARO10, ARO9, ARP2, ART10, ARX1, ASG7, ATG1, ATG17, ATG31, ATG40, ATG8, ATO2, ATO3, ATP11, ATP3, ATR1, AVO1, AVT1, AYR1, BAP2, BAP3, BAT2, BEM2, BIO3, BIO4,
BIO5, BLS1, BNA2, BNA5, BOP2, BUL1, CAF130, CAP1, CAR2, CCS1, CCZ1, CDC21, CDC50, CDC7, CHL1, CHS2, CIT1, CIT3, CLB1, CLB6, CLC1, CLD1, CLN1, CMK2, CMP2,
COS12, COS5, COX7, CRC1, CRG1, CRP1, CSM4, CTP1, CUP2, CUP9, CWC22, CWP1, CWP2, CYB2, DAK1, DAL1, DAL3, DAL4, DAL5, DAL80, DBP2, DBP7, DBR1, DCP1, DER1,
DFR1, DIA1, DIP5, DMA2, DNM1, DOT5, DSN1, DUG1, EAR1, ECL1, EDC2, EEB1, ENA5, ENT3, ERC1, ERF2, ERG20, ERG27, ERO1, EST1, ETR1, EUG1, FAA2, FAR1, FCY21,
FIG1, FIG2, FIT2, FMP16, FMP23, FMP33, FMP45, FMP46, FRE4, FRM2, FRT1, GAD1, GAL1, GAL4, GCD1, GCN5, GCV1, GCV3, GDH1, GDH2, GDH3, GIC2, GID8, GIP1, GIS3,
GLC7, GLK1, GNA1, GND2, GNP1, GOS1, GPG1, GPH1, GPX2, GSC2, GSP2, GVP36, GYP7, HEM3, HES1, HHO1, HHT1, HMLALPHA2, HMO1, HMS2, HMX1, HO, HOC1, HPA3, HPF1,
HRP1, HSC82, HSP26, HSP42, HTB2, HXK2, HXT5, ICT1, ICY1, IDI1, IFH1, IKS1, INN1, INO1, IPK1, IRA2, IRC10, IRC18, IRC4, ISM1, ITC1, JEM1, JLP1, KCC4, KDX1,
KIN3, KIN4, KTR2, LAT1, LDS2, LEE1, LEU5, LHS1, LOC1, LRO1, LSM1, LSM3, LSM5, LSP1, LYS14, MAL33, MATALPHA1, MATALPHA2, MCD4, MCR1, MET10, MET28, MGM101, MIA40, MIC27,
MIH1, MKS1, MLS1, MOH1, MOT2, MPC2, MPD1, MRP51, MRPL10, MRPL16, MRPL17, MRPL8, MRPL9, MRPS35, MSC2, MSC6, MSH4, MSS1, MUP1, MYO1, NAM2, NAP1, NDE1, NDT80, NET1,
NGG1, NGL1, NIT3, NNF1, NOP2, NOP7, NQM1, NRG1, NUP84, NVJ1, OCH1, OPY1, OSW2, PAI3, PAP2, PAU1, PBI2, PCL1, PDC6, PET18, PEX27, PHM8, PHO11, PHO12, PHO84,
PHO89, PIR5, PLB1, PMT6, POM33, POP7, PPM2, PPT1, PRB1, PRE6, PRM4, PRM7, PRY2, PRY3, PTC7, PTR2, PUG1, PUN1, PUP2, PUT1, PYC1, RAS2, RBS1, RCF2, RCN2,
RCR1, RDS1, REX4, RFA2, RHO5, RIM2, RPI1, RPL11A, RPL16A, RPM2, RPN10, RPS11A, RPS13, RPS18A, RPS23A, RRF1, RRP3, RRP7, RRT1, RRT5, RSB1, RTA1, RTC3, RTS3, SAG1,
SAM4, SCP1, SCS7, SDC25, SEC18, SEC3, SED1, SFB3, SFK1, SFP1, SGA1, SHE3, SHP1, SHU2, SIC1, SIL1, SKI6, SLY1, SMB1, SML1, SNF7, SOL1, SOL4, SPG4, SPG5,
SPI1, SPL2, SPO12, SPS4, SPT16, SPT21, SPT5, SPT7, SRL4, SRT1, SRV2, SRX1, SSF1, SSK2, SSU1, STE2, STE5, STF2, STP2, STP3, SUR2, SVS1, SWI1, SYM1, TAF14,
TAF9, TAH18, TDA1, TDA10, TDH1, TEC1, THI11, THI2, THI20, THI7, THI72, THI73, TIF34, TIF5, TIP1, TIP20, TIR1, TIR4, TIS11, TMA10, TMT1, TOM7, TOS2, TOS4, TOS6,
TPO4, TRM3, TRM8, TRS23, TSC10, TY2A-F, TY2A-OR1, TY2B-F, TY2B-OR1, UBC6, UBP8, UBX6, UGA4, ULI1, USE1, UTP9, VHR2, VHT1, VID30, VMA4, VPH2, VPS28, VTC3, VTS1, WHI2,
WTM2, XBP1, YAP1, YAP1801, YAP7, YET2, YGP1, YHM2, YIP3, YPI1, YPP1, YPS3, YPS6, YRF1-4, YRF1-5, YRF1-6, ZDS2, ZRT1
